Organism: Rattus norvegicus
Source: Reactome, Enrichment Map gene sets
Note: members projected from human orthologs

Genes (4):
Akt1, Akt2, Akt3, Foxo1

Pathway: Regulation of beta-cell development
Identifier: R-RNO-186712.1
